Organism: Homo sapiens
Source: Enrichr library BioPlex 2017
Set type: proteins that physically interact with the named protein or belong to its complex
Resource: http://bioplex.hms.harvard.edu/

Genes (11):
- ATP2C1 (ATPase secretory pathway Ca2+ transporting 1)
- BCS1L (BCS1 ubiquinol-cytochrome c reductase complex chaperone)
- CLDND1 (claudin domain containing 1)
- DHRS2 (dehydrogenase/reductase 2)
- FGF2 (fibroblast growth factor 2)
- GPR183 (G protein-coupled receptor 183)
- INTS7 (integrator complex subunit 7)
- PRDM10 (PR/SET domain 10)
- STEAP3 (STEAP3 metalloreductase)
- THNSL1 (threonine synthase like 1)
- ZDHHC5 (zDHHC palmitoyltransferase 5)

Gene set: TMEFF1
